retroarticular
Danio rerio, Alliance of Genome Resources curated wild-type expression

The retroarticular is a cartilage bone that forms at the posteroventral tip of Meckel's cartilage where the interoperculomandibular ligament attaches (5.1 mm NL). In the adult it is basically triangular in shape. The retroarticular is ligamentously connected to the interopercle and preopercle posteriorly and abuts the ventral shelf of the dentary anteriorly.

Identifier: ZFA:0000422
Synonyms: retroarticulars
Parent terms: is a endochondral bone; part of ventral mandibular arch
Aspect: zebrafish anatomy

Genes expressed here (4):
- dlx5a (distal-less homeobox 5a): (Larval:Day 5, RNA in situ) PMID:16534783
- dlx4b (distal-less homeobox 4b): (Larval:Day 5, RNA in situ) PMID:16534783
- dlx4a (distal-less homeobox 4a): (Larval:Day 5, RNA in situ) PMID:16534783
- dlx6a (distal-less homeobox 6a): (Larval:Day 5, RNA in situ) PMID:16534783
